Organism: Drosophila melanogaster
Source: Gene Ontology annotations
Aspect: molecular function
Evidence codes: ISS sequence or structural similarity

Genes annotated directly (1):
- CG7560 (uncharacterized protein): enables, ISS

GO term: methylenetetrahydrofolate reductase (NADPH) activity
Catalysis of the reaction: (6S)-5-methyl-5,6,7,8-tetrahydrofolate + NADP+ = (6R)-5,10-methylene-5,6,7,8-tetrahydrofolate + NADPH + H+.
Identifier: GO:0106313
Parent terms: is a methylenetetrahydrofolate reductase [NAD(P)H] activity
